Organism: Sus scrofa
Source: Gene Ontology annotations
Aspect: biological process
Evidence codes: IEA electronic annotation

Genes annotated directly (1):
- GNAQ (G protein subunit alpha q): involved in, IEA

Further genes annotated to more specific terms (1):
- INHBB (inhibin subunit beta B)

GO term: positive regulation of gonadotropin secretion
Any process that activates or increases the frequency, rate or extent of the regulated release of a gonadotropin.
Identifier: GO:0032278
Synonyms: positive regulation of gonadotrophin secretion; up regulation of gonadotropin secretion; up-regulation of gonadotropin secretion; upregulation of gonadotropin secretion
Parent terms: is a regulation of gonadotropin secretion; is a positive regulation of hormone secretion; is a positive regulation of multicellular organismal process
Regulates: positively regulates gonadotropin secretion
Child terms with annotated genes: positive regulation of follicle-stimulating hormone secretion (1)
